Organism: Homo sapiens
Source: Enrichr library PhenGenI Association 2021
Set type: genes mapped to variants associated with a trait
Resource: https://www.ncbi.nlm.nih.gov/gap/phegeni

Genes (10):
- RNA5SP299 (RNA, 5S ribosomal pseudogene 299)
- ATXN2 (ataxin 2)
- NRP1 (neuropilin 1)
- BRAP (BRCA1 associated protein)
- CASC16 (cancer susceptibility 16)
- LINC00709 (long independently transcribed non-coding RNA 709)
- GPC5 (glypican 5)
- RARRES1 (retinoic acid receptor responder 1)
- CHD9 (chromodomain helicase DNA binding protein 9)
- RPL35AP9 (ribosomal protein L35a pseudogene 9)

Set: Tetralogy Of Fallot
